# blepharitis

Organism: Homo sapiens
Source: Alliance of Genome Resources disease annotations
Evidence codes: IEP expression pattern

An eyelid disease that is characterized by often chronic inflammation of the eyelid, generally the part where eyelashes grow.

Associated genes (1):
- IL1RN (interleukin 1 receptor antagonist): marker, IEP PMID:20508732

Identifier: DOID:9423
Synonyms: blepharitides
Parent terms: is a eyelid disease
